Organism: Canis lupus familiaris
Source: Gene Ontology annotations
Aspect: biological process
Evidence codes: IEA electronic annotation

Genes annotated directly (2):
- DPYS (dihydropyrimidinase): involved in, IEA
- NT5C (5', 3'-nucleotidase, cytosolic): involved in, IEA

GO term: dCMP catabolic process
The chemical reactions and pathways resulting in the breakdown of dCMP, deoxycytidine monophosphate.
Identifier: GO:0006249
Synonyms: dCMP breakdown; dCMP catabolism; dCMP degradation
Parent terms: is a pyrimidine deoxyribonucleoside monophosphate catabolic process; is a pyrimidine deoxyribonucleotide catabolic process; is a dCMP metabolic process
